ACF complex
Sus scrofa, Gene Ontology annotations

An ISWI complex that contains an ATPase subunit of the ISWI family (SNF2H in mammals, Isw2 in S. cerevisiae), an ACF1 homolog, and generally no other subunits, though Xenopus is an exception with a third non-conserved subunit. ACF plays roles in regulation of RNA polymerase II transcription and in DNA replication and repair.

Identifier: GO:0016590
Synonyms: ATP-utilizing chromatin assembly and remodeling factor complex
Parent terms: is a ISWI-type complex
Aspect: cellular component
Evidence codes: IEA electronic annotation

Genes annotated directly (1):
- SMARCA5 (SWI/SNF related, matrix associated, actin dependent regulator of chromatin, subfamily a, member 5): part of, IEA
